Set: NUDHL1
Species: Homo sapiens
Database: Harmonizome dataset CCLE Cell Line Gene CNV Profiles
Description: cell line derived from haematopoietic_and_lymphoid_tissue (Cancer Cell Line Encyclopedia)
Set type: cell line
Association: gene-cell line associations by copy number variation of gene across cell lines
Measurement: copy number variation by microarray

High copy number (707):
TAS2R31, GRID2, TAS2R30, TMEM52B, TAS2R42, DHH, LMBR1L, KMT2D, RHEBL1, PLEKHA8P1, RACGAP1P1, DBX2, ZNF641, H1-7, CACNB3, ZNF385D, RFTN1, TAS2R46, USP17L4, MIR876, DDX23, ARF3, DDN, WNT1, WNT10B,
PRKAG1, FKBP11, DRC2, RND1, SLC38A1, ARID2, SCAF11, SLC38A2, MIR4698, AMIGO2, LINC00938, PCED1B-AS1, PCED1B, HERC2P2, ADAMTS20, NELL2, PUS7L, IRAK4, TWF1, KANSL2, SNORA2C, ANP32D, LYLDT1, CCNT1, CCDC184,
PFKM, MIR1291, MIR4701, OR10AD1, SNORA2B, TMEM106C, SNORA2A, ADCY6, HDAC7, VDR, LALBA, SPMIP11, ASB8, SLC48A1, OR8S1, SGCZ, ANO6, SLC38A4, MIR873, AQP7P3, ZNF705G, LOC642929, KLRC4, RAPGEF3, ENDOU,
RPAP3, TMEM117, SENP1, COL2A1, CSMD1, GALNTL6, CTNNA3, SLC25A37, KLRK1, KLRC4-KLRK1, RHBDF1, PGM5P2, LOC440896, FOXD4L6, ZNG1F, CDH10, KLRC3, ANKRD20A4P, FOXD4L5, PRPF40B, FAM186B, KCNH3, MCRS1, LOC100335030, BCDIN3D-AS1,
BCDIN3D, NCKAP5L, LOC643542, PXDNL, DMRTA1, LINC01239, IGFBPL1, ALDH1B1, ANKRD18A, FAM201A, FAM95C, MSR1, CNTNAP3, GUSBP15, AQP7, EBLN3P, PCDHA10, NFX1, TUBA1B, TUBA1A, TUBA1C, TMBIM6, TROAP, C1QL4, DNAJC22,
SPATS2, FAIM2, LOC283332, USP17L1, LINC00941, IPO8, TOMM5, FOXD4L3, MIR4476, TEK, ZNG1E, FIGNL2, SCN8A, ACVRL1, ANKRD33, AQP3, ACVR1B, NR4A1, TAMALIN, ATG101, TSPAN11, SHB, MIR4475, PIK3CA, PLAA,
ZBTB5, DDX11-AS1, DDX11, SINHCAF, FLJ13224, SMA4, GTF2H2B, SERF1A, SMN1, SERF1B, SMN2, LARP4, ZCCHC7, REXO6P, CHMP5, CERS5, GPD1, COX14, ASIC1, SMARCD1, PRPH, KRT80, EXOSC3, SLC25A51, DCAF10,
BAG1, SPINK4, AQP5, AQP2, AQP6, RACGAP1, NOL6, LRRC19, CAPRIN2, LINC02874, POLR1E, MIR4540, FRMPD1, C9orf72, IFNK, EQTN, FAM186A, MIR1293, LIMA1, GRHPR, IFT74, FBXO10, TRMT10B, DIP2B, ATF1,
TMPRSS12, FMNL3, B4GALT1, LOC100506422, HIGD1C, SLC11A2, LETMD1, APTX, LINC00592, SUGT1P1, ANKRD18B, DNAJA1, SMU1, KRT73, IGFBP6, CAAP1, MOB3B, KRT86, KRT81, SMAGP, POU6F1, GALNT6, BIN2, CELA1, DAZAP2,
ELAVL2, TFCP2, CSRNP2, PCDHA4, PCDHA1, PCDHA5, PCDHA7, PCDHA2, PCDHA6, PCDHA3, PCDHA9, PCDHA8, TMT1A, TMEM215, KRT7, LINC01242, KRT2, GLIDR, TUSC1, SLC4A8, KRT72, SOAT2, MELK, CLTA, CCIN,
KRT74, KRT71, KRT82, KRT75, ANXA2P2, PTENP1, KRT77, KRT4, KRT1, KRT3, KRT78, KRT79, KRT76, GNE, PRSS3, KRT18, KRT8, RECK, OR2S2, FSTL5, GLIPR2, TNS2, KRT5, KRT6B, KRT6A,
KRT84, RIGI, TOPORS, TZMP1, ACO1, IFNB1, LINC01098, RNF38, HINT2, SPAG8, FAM221B, TMEM8B, HRCT1, OR13J1, SPAAR, KLRC2, LOC283335, PTEN, KRT83, KRT6C, NDUFB6, IMMP2L, MSMP, UBAP1, HACD4,
NPR2, SNORD121A, TPM2, CA9, TLN1, CREB3, GBA2, RGP1, UBE2R2, DCAF12, EIF4B, CIMIP2B, RUSC2, ADAM5, ATP8B5P, TAF1L, TESK1, MIR4667, CD72, SPATA31F2P, KIF24, SPATA31A6, VCP, FANCG, PIGO,
STOML2, ATOSB, UBAP2, CDKN1B, FAM86B1, LOC647859, GTF2H2, FOCAD, DNAJB5, PHF24, SPATA31G1, NUDT2, SIT1, UNC13B, ARHGEF39, RMRP, CCDC107, MIR613, GPR19, EYS, RRAGA, SCARNA8, SAXO1, PAX5, RPS6,
ACER2, PLIN2, HAUS6, MAPK10, MYORG, SPATA31A3, FAM74A3, TTC39B, LOC389705, MIR4473, MIR491, MIR4474, FAM27C, MLLT3, PSIP1, CER1, KRT85, NFIB, TYRP1, SLC24A2, DENND4C, DUSP16, MIR3152, LINC00583, FAM90A2P,
TAS2R43, GALT, LINC01252, NAIP, MAGOHB, KLRA1P, ENHO, DNAI1, CNTFR, FAM219A, SPMIP6, CCL21, SPATA31F1, CCL27, CCL19, IL11RA, SNAPC3, DDX47, APOLD1, MIR614, GPRC5D, LOC100506314, HTR7P1, CCDC171, TAS2R19,
TAS2R9, TAS2R10, PRR4, PRH1, PABPC4L, FREM1, CREBL2, RAD52, LURAP1L, TAS2R13, TAS2R50, TAS2R14, TAS2R20, PRH2, PRB3, UNC5D, RPP25L, DCTN3, ARID3C, SIGMAR1, CNTFR-AS1, TAS2R7, TAS2R8, FAM234B, GSG1,
GPM6A, NINJ2, MPDZ, ZNF705D, LOC392196, RPL13AP20, HEBP1, LINC01559, ADAMTSL1, ZDHHC21, LRP6, BNC2, CBLN2, YBX3, KLRC1, LINC01235, NDUFA9, DYRK4, AKAP3, GPRC5A, MUCL1, PRB4, LOH12CR2, MANSC1, LINC00937,
ZNF705A, POU5F1P3, CLEC4A, GABARAPL1, IFFO1, GAPDH, SCARNA10, NCAPD2, MRPL51, SETMAR, PTMS, LAG3, CD4, C12orf57, ATN1, LRRC23, MIR141, PTPN6, MIR200C, SCARNA12, PHB2, RBP5, C1RL-AS1, EMG1, C1RL,
C1R, LPCAT3, C1S, ENO2, OR6C3, OR6C75, VAMP1, GALNT8, FERRY3, RAD51AP1, KCNA6, FGF6, USP17L7, TNFRSF1A, PLEKHG6, CD27, CD27-AS1, TAPBPL, GLYCAM1, LACRT, DCD, USP17L2, FAM66D, MIR4790, ACSM4,
DDX12P, PIANP, COPS7A, EMP1, ERC1, C3AR1, FOXJ2, NECAP1, KLRD1, KCNA1, NANOG, NANOGNB, SH3GL2, CLEC4C, KCNA5, PEX5, CLSTN3, OR13C2, WNK1, ING4, ACRBP, CHD4, LPAR5, SCARNA11, NOP2,
BHLHE40-AS1, P3H3, GNB3, GPR162, USP5, TPI1, SPSB2, CDCA3, DSTNP2, LTBR, SCNN1A, OR6C65, BCL2L14, OR6C1, GRIN2B, CD9, LOC100505776, FGF23, OR6C76, OR6C2, TESPA1, BHLHE40, NEUROD4, ARL8B, EDEM1,
CACNA1C-IT3, PPP1R1A, PDE1B, OR2AP1, CD163, CD163L1, TMT1B, EGOT, LOC100133267, OR10P1, DEFB130A, LOC642846, CLECL1, CLEC2B, KLRF2, CLEC2A, KLRF1, CLEC12B, CLEC12A, CD69, CLEC1B, NETO1, CLEC2D, KLRB1, LOC374443,
CSMD3, ZNF384, MLF2, GDF3, DPPA3, APOBEC1, NTF3, DMAC1, RPL13P5, OR9K2, OR6C6, OR6C74, SUMF1, GTSF1, OR6C70, OR6C68, LINC00987, PZP2P, PZP, DNAJC14, TMEM198B, ORMDL2, SARNP, GDF11, NCKAP1L,
CD63, RDH5, ATF7IP, MMP19, IL33, UHRF2, CACNA1C-AS1, CLEC9A, CLEC1A, CLEC7A, PHC1, M6PR, KLRG1, OLR1, CLEC6A, KCNV2, RIMKLB, CACNA1C-AS4, ATP5MC2, PA2G4, ZC3H10, RPL41, KCTD8, PUM3, CNTNAP3B,
OR10A7, CALCOCO1, ALG10, OR6C4, VLDLR, VLDLR-AS1, TIGAR, DMRT2, CNTLN, WBP11, H2AJ, H4C16, ITPR1, GUCY2C, CDK2, PMEL, DGKA, PYM1, RPS26, IKZF4, SUOX, RAB5B, ZNF740, PRH1-PRR4, TPD52L3,
ESPL1, CLEC4E, CLEC4D, A2ML1, MFAP5, AICDA, XKR6, ATF7, LOC100652999, NPFF, ZNF658, PLBD1, A2M, A2M-AS1, LINC00612, LRRN1, HCN1, HOXC9, HOXC8, HOXC6, MIR196A2, LINC02381, LOC100240735, NFE2, LOC100240734,
HNRNPA1, HOXC11, HOTAIR, HOXC13-AS, HOXC10, HOXC13, HOXC12, MGST1, MIR148B, GPR84, LOC100505817, CBX5, MIR3198-2, SMUG1, DMRT3, TRNT1, CRBN, ART4, SMCO3, C12orf60, IL5RA, RERG, SLC61A1, BLOC1S1-RDH5, BLOC1S1,
ITGA7, SYT10, MYG1, PFDN5, CSAD, ITGB7, JADE1

Low copy number (173):
FRRS1, TMEM231, TECTB, NIT2, XXYLT1, ACAN, GUCA1A, CETN2, SLC28A1, CDH23, EPX, MKS1, RPL13, ATP8B3, LOC642423, PTP4A3, MROH5, NFASC, GRXCR2, PRELID2, STK10, NFAM1, TMC2, MAGEA3, GSG1L,
CYBC1, MAGEA12, RABGGTA, TGM1, HEXD, LRRC15, GATA3, ACOT11, DENND1A, GYPE, OR2V2, HPGDS, GABRG2, SLC9C2, ADAM6, OR10A3, TNFAIP8, TLR5, DNHD1, PRKCE, CSAG1, MYO15B, RGMA, KCNC4, LOC150776,
RBP3, LINC00221, CD59, SEMA5B, PASK, FGD2, GALNT10, EFCAB9, C20orf202, MOB2, PLGRKT, CD300C, TNR, MIR548AJ2, CHKB-CPT1B, CPT1B, PGA5, PVT1, HDAC4, NIBAN1, SYNDIG1, SLC16A3, CSNK1D, CPNE4, PCSK6,
CARD9, DNLZ, CYP2E1, CES1P2, OBI1-AS1, MIR548Q, SLC22A23, VPS53, GPSM1, DKFZP434A062, SNAPC4, MYO5B, SPRYD3, GPR39, CEP72, LOC286359, ENTREP2, NSDHL, LINC01387, CXADR, PDCD11, KLHL9, IFNA6, IFNA13, IFNA2,
CALHM2, MAGEA6, PRIM2, LHX3, SNORD96A, LOC400655, CCHCR1, NAV2, QSOX2, PTCHD1-AS, PNMA5, DIP2A, NDE1, MYH11, MELTF-AS1, MELTF, CAMK1D, CD300LD, CD300LD-AS1, KDM4B, KIF1A, SNORD95, CCDC57, TRAK1, IFNA8,
IFNA1, PNMA3, LINC00226, RACK1, IFNE, CHAT, L3MBTL4, SMARCB1, CYP4F12, CD300E, ZAR1, LCE1E, LCE1D, ARHGAP22, DPT, ANXA11, CDKN2A-AS1, SLC35E1, CLYBL, RETREG1, SLC39A11, PGA3, CACNA2D1, PGA4, PCLO,
CDKN2A, DHX38, SMIM45, SHISA8, SREBF2, CENPM, EIPR1, NLRP6, TSPAN17, PGGHG, IFITM5, RP1L1, IFITM2, IFITM3, IFITM1, TNFRSF13C, IQSEC3, GSTM1, CCND3, ZNF324B, UNC5A, ZNF446, SLC27A5
